Organism: Homo sapiens
Source: Probes & Drugs

Targets (21):
- ADRA1A (adrenoceptor alpha 1A): biochemical pActivity 5.68
- CCK (cholecystokinin): inhibitor
- CNR1 (cannabinoid receptor 1): biochemical pActivity 9.52
- CTSL (cathepsin L): biochemical pActivity 5.0
- F2 (coagulation factor II, thrombin): biochemical pActivity 6.11
- HGFAC (HGF activator): cellular pActivity 4.5
- HPN (hepsin): biochemical pActivity 8.31; cellular pActivity 7.54
- KCNH2 (potassium voltage-gated channel subfamily H member 2): biochemical pActivity 4.55
- NGFG: biochemical pActivity 5.15
- OPRD1 (opioid receptor delta 1): biochemical pActivity 5.31
- PLG (plasminogen): biochemical pActivity 5.58
- PRSS1 (serine protease 1): inhibitor; biochemical pActivity 7.3
- PRSS2 (serine protease 2): biochemical pActivity 8.63
- PRSS3 (serine protease 3): biochemical pActivity 8.63
- REP: biochemical pActivity 7.96
- SLC22A2 (solute carrier family 22 member 2): cellular pActivity 4.78
- SLC47A1 (solute carrier family 47 member 1): cellular pActivity 5.54
- SLC47A2 (solute carrier family 47 member 2): cellular pActivity 4.9
- ST14 (ST14 transmembrane serine protease matriptase): inhibitor
- TMPRSS2 (transmembrane serine protease 2): inhibitor; biochemical pActivity 6.0; cellular pActivity 6.0
- TMPRSS6 (transmembrane serine protease 6): biochemical pActivity 8.25

Compound: CAMOSTAT
